microRNA set: GGPS1
Species: Homo sapiens
Database: miEAA, NPInter mature

microRNAs (23):
hsa-miR-1305, hsa-miR-181a-3p, hsa-miR-181b-5p, hsa-miR-181c-3p, hsa-miR-181d-5p, hsa-miR-186-3p, hsa-miR-20a-3p, hsa-miR-22-3p, hsa-miR-3140-3p, hsa-miR-320b, hsa-miR-320c, hsa-miR-320d, hsa-miR-34a-3p, hsa-miR-375-3p, hsa-miR-4262, hsa-miR-4318, hsa-miR-4429, hsa-miR-571, hsa-miR-604, hsa-miR-607, hsa-miR-647, hsa-miR-769-3p, hsa-miR-98-5p
